Phenotype: Increased red blood cell mass
Species: Homo sapiens
Database: Human Phenotype Ontology gene annotations
Description: The presence of an increased mass of red blood cells in the circulation.
Identifier: HP:0001898
Synonyms: Increased RBC mass
Parent terms: is a Polycythemia

Genes with this phenotype in their diseases (5):
- EGLN1 (egl-9 family hypoxia inducible factor 1): erythrocytosis, familial, 3 (OMIM:609820)
- EPOR (erythropoietin receptor): primary familial polycythemia due to EPO receptor mutation (OMIM:133100)
- JAK2 (Janus kinase 2): primary familial polycythemia due to EPO receptor mutation (OMIM:133100); polycythemia vera (OMIM:263300)
- SH2B3 (SH2B adaptor protein 3): primary familial polycythemia due to EPO receptor mutation (OMIM:133100)
- VHL (von Hippel-Lindau tumor suppressor): Chuvash polycythemia (OMIM:263400)
